# cochlear inner hair cell degeneration

Organism: Mus musculus (genes given as human orthologs)
Source: Harmonizome dataset MPO Gene-Phenotype Associations
Set type: phenotype
Association: gene-phenotype associations from phenotyping studies of knockout mice
Measurement: association by various assays depending on phenotype

degeneration or loss of the single row of flask-shaped inner hair sensory cells of the organ of Corti (Mammalian Phenotype Ontology, MP_0004398)

Genes (46):
ATP2B2 CLDN14 MYO6 SLC26A5 GATA3 PCDH15 LHFPL5 CASP3 ADGRV1 KCNJ10 SLC19A2 TMC1 MSRB3 SYNJ2 KCNQ1 ATOH1 GPX1 ESPN TUB USH1C SRRM4 SLC4A7 LRTOMT SLC26A4 GABRB3
TMPRSS3 MARVELD2 MYO3A FZD4 WHRN SLC1A3 SCARB2 NDP CACNA1D APOE GFI1 ATP8B1 POU4F3 GABRB2 SOD1 BARHL1 GJB6 SLC12A6 CDKN2D CLIC5 GABRA5

Link: http://www.informatics.jax.org/searches/Phat.cgi?id=MP:0004398
